microRNA set: Epb41l1
Species: Mus musculus
Database: miEAA, miRTarBase mature

microRNAs (2):
mmu-miR-136-5p, mmu-miR-3473c
